# sox9

Organism: Homo sapiens
Source: Harmonizome dataset GeneRIF Biological Term Annotations
Set type: biological term
Association: gene-biological term associations from literature-supported statements describing functions of genes
Measurement: association by literature curation

SRY (sex determining region Y)-box 9. The protein encoded by this gene recognizes the sequence CCTTGAG along with other members of the HMG-box class DNA-binding proteins. It acts during chondrocyte differentiation and, with steroidogenic factor 1, regulates transcription of the anti-Muellerian hormone (AMH) gene. Deficiencies lead to the skeletal malformation syndrome campomelic dysplasia, frequently with sex reversal. [provided by RefSeq, Jul 2008] (NCBI Entrez Gene Database, 6662)

Genes (107):
ONECUT1, SOX9, POU3F2, NOTCH1, HES1, ID4, MIR140, IL1B, CREBBP, WDR5, FGF2, CTNNB1, MKI67, COL27A1, LRP6, OTX2, NFKB1, TUBB3, PTEN, RALA, MIR96, MYOCD, KLF4, CDH5, MIR101-1,
MIR145, PPARG, ROCK1, SIRT1, HAPLN1, RUNX2, SOX1, FURIN, AMH, MIR495, WT1, ACAN, CATSPER1, SLC39A11, SP7, RAC1, AR, SRY, TCF7L2, FGF23, MMP3, PRKCA, SNAI2, SP1, NFAT5,
TSHZ3, NONO, RELA, NF1, CEACAM1, DCAF1, SOX10, ERG, SDC4, YAP1, SMAD3, PRKG2, SPTAN1, EP300, KCNJ2, SATB2, SOX2, CDX2, MIR124-1, NR5A1, SOX5, MED25, SPP1, IGFBP7, COL2A1,
BMP2, NES, MUC2, CREB1, MIR32, MIR124-3, SHH, MITF, FOXL2, MMP13, PAX3, RARA, EPAS1, UBE2I, NKX3-1, ETV1, DHH, MIR124-2, NR0B1, RARB, TGFB3, MIR1247, BEST1, PTGDS, XPO4,
TWIST1, MAPK14, EGFR, MAP3K1, ZNF219, SOX6, FGF9
